# Glomus Tumor

Organism: Homo sapiens
Source: Enrichr library DisGeNET
Set type: genes associated with a disease
Resource: https://www.disgenet.org

Genes (10):
RET, SDHD, NOTCH1, SDHB, NOTCH3, CRTAC1, MIR143, NF1, WASF1, NOTCH2
